WAY-606816
Homo sapiens, Probes & Drugs

Targets (17):
- FBXO3 (F-box protein 3): biochemical pActivity 4.9
- HCRTR1 (hypocretin receptor 1): cellular pActivity 5.5
- PMM2 (phosphomannomutase 2): biochemical pActivity 5.28
- AMPC: biochemical pActivity 5.65
- RORC (RAR related orphan receptor C): biochemical pActivity 5.0
- POLB (DNA polymerase beta): biochemical pActivity 4.05
- TGR: biochemical pActivity 4.6
- APOBEC3G (apolipoprotein B mRNA editing enzyme catalytic subunit 3G): biochemical pActivity 5.04
- G6PD (glucose-6-phosphate dehydrogenase): biochemical pActivity 4.75
- ERAP1 (endoplasmic reticulum aminopeptidase 1): biochemical pActivity 6.14
- GFER (growth factor, augmenter of liver regeneration): biochemical pActivity 6.61
- MPI (mannose phosphate isomerase): biochemical pActivity 6.15
- TDP1 (tyrosyl-DNA phosphodiesterase 1): biochemical pActivity 4.05
- IDE (insulin degrading enzyme): cellular pActivity 5.68
- PHOSPHO1 (phosphoethanolamine/phosphocholine phosphatase 1): biochemical pActivity 6.09
- FFP: biochemical pActivity 5.7
- PKM (pyruvate kinase M1/2): biochemical pActivity 5.6
